# pharyngeal pumping irregular

Organism: Caenorhabditis elegans
Source: WormBase phenotype annotations

Pharyngeal pumping motion occurs at intervals that vary from control animals.

Genes whose perturbation gives this phenotype (24):
- cha-1 (Choline O-acetyltransferase): (allele) WB:WBVar00143061
- dbd-5 (uncharacterized protein): (RNAi) WBPaper00006039
- eat-1: (allele) WBPaper00001709
- eat-3 (Dynamin-like GTPase OPA1, mitochondrial): (allele) WBPaper00001709
- eat-5 (Innexin eat-5): (allele) WBPaper00002505
- goa-1 (Guanine nucleotide-binding protein G(o) subunit alpha): (allele) WBPaper00000914
- kqt-1 (Potassium voltage-gated channel subfamily KQT member 5): (allele) WBPaper00050613
- mac-1 (Protein mac-1): (RNAi) WBPaper00003523
- nanp-1 (Phosphoglycolate phosphatase): (allele) WBPaper00001709
- phb-1 (Mitochondrial prohibitin complex protein 1): (RNAi) WBPaper00006039
- phb-2 (Mitochondrial prohibitin complex protein 2): (RNAi) WBPaper00006039
- slo-1 (BK channel;Calcium-activated potassium channel slo-1): (allele) WBPaper00038239
- snt-1 (C2 domain-containing protein;Synaptotagmin-1): (allele) WBPaper00001709
- unc-10 (Rab-3-interacting molecule unc-10): (allele) WBPaper00001709
- unc-11 (Phosphatidylinositol-binding clathrin assembly protein unc-11): (allele) WBPaper00001709
- unc-13 (Phorbol ester/diacylglycerol-binding protein unc-13;Protein kinase C): (allele) WB:WBVar00142935; (allele) WB:WBVar00143104; (allele) WB:WBVar00143107; 3 more
- unc-17 (Vesicular acetylcholine transporter unc-17): (allele) WB:WBVar00143061
- unc-18 (Acetylcholine regulator unc-18): (allele) WBPaper00001709
- unc-2 (Voltage-dependent calcium channel type A subunit alpha-1): (allele) WBPaper00001709
- unc-26 (Synaptojanin): (allele) WBPaper00001709
- unc-32 (V-type proton ATPase 116 kDa subunit a 1): (allele) WBPaper00001709
- unc-36 (Voltage-dependent calcium channel unc-36): (allele) WBPaper00001709
- unc-57 (Endophilin-A homolog): (allele) WBPaper00001709
- unc-58 (Potassium channel domain-containing protein;Uncoordinated protein 58): (allele) WB:WBVar00143382

Identifier: WBPhenotype:0000020
Parent terms: is a pharyngeal pumping rate variant
